# MP:0000511 abnormal intestinal mucosa morphology

Organism: Mus musculus
Source: Enrichr library MGI Mammalian Phenotype 2017
Set type: genes associated with a phenotype

Genes (39):
- Apc (APC, WNT signaling pathway regulator)
- Cftr (CF transmembrane conductance regulator)
- E2f4 (E2F transcription factor 4)
- Abcc4 (ATP-binding cassette, sub-family C member 4)
- Abcb1b (ATP-binding cassette, sub-family B member 1B)
- Pglyrp2 (peptidoglycan recognition protein 2)
- Rag2 (recombination activating gene 2)
- Tff1 (trefoil factor 1)
- Hr (Hr, lysine demethylase and nuclear receptor corepressor)
- Klf5 (Kruppel-like transcription factor 5)
- Tcra (T cell receptor alpha chain)
- Nkx2-3 (NK2 homeobox 3)
- Gcnt3 (glucosaminyl (N-acetyl) transferase 3, mucin type)
- Pip (prolactin induced protein)
- Il10 (interleukin 10)
- Cybb (cytochrome b-245, beta polypeptide)
- Ptgs2 (prostaglandin-endoperoxide synthase 2)
- Angptl4 (angiopoietin-like 4)
- Ctsd (cathepsin D)
- Lep (leptin)
- Fut7 (fucosyltransferase 7)
- Ltbp4 (latent transforming growth factor beta binding protein 4)
- Agr2 (anterior gradient 2)
- Trp53inp1 (transformation related protein 53 inducible nuclear protein 1)
- Muc2 (mucin 2)
- Pglyrp1 (peptidoglycan recognition protein 1)
- Slc9a8 (solute carrier family 9 (sodium/hydrogen exchanger), member 8)
- Hdac2 (histone deacetylase 2)
- Thra (thyroid hormone receptor alpha)
- B3gnt6 (UDP-GlcNAc:betaGal beta-1,3-N-acetylglucosaminyltransferase 6)
- Pglyrp3 (peptidoglycan recognition protein 3)
- Nlrp6 (NLR family, pyrin domain containing 6)
- Ednrb (endothelin receptor type B)
- Epcam (epithelial cell adhesion molecule)
- Pik3cd (phosphatidylinositol-4,5-bisphosphate 3-kinase catalytic subunit delta)
- Vdr (vitamin D (1,25-dihydroxyvitamin D3) receptor)
- Igf2bp1 (insulin-like growth factor 2 mRNA binding protein 1)
- Lipa (lipase A, lysosomal acid type)
- Ccng1 (cyclin G1)
